replicative senescence
Xenopus tropicalis, Gene Ontology annotations

The process by which normal somatic cells reach an irreversible stage of cell cycle arrest following multiple rounds of replication; this end stage is associated with marked changes in gene expression and function. This is a natural barrier to unlimited proliferation of somatic cells, and is believed to be contolled by telomere shortening.

Identifier: GO:0090399
Parent terms: is a cell cycle process
Aspect: biological process
Evidence codes: ISS sequence or structural similarity

Genes annotated directly (1):
- romo1 (reactive oxygen species modulator 1): acts upstream of or within, ISS
